Organism: Homo sapiens
Source: DSigDB
Evidence: Therapeutic Target Database

Inhibitor (4):
NPY1R, NPY2R, NPY4R, NPY4R2

Compound: CHEMBL415187
